MP:0011388 absent heart
Mus musculus, Enrichr library MGI Mammalian Phenotype 2017

Set type: genes associated with a phenotype

Genes (9):
Mesp1 Ldb1 Tcf7l1 Fgf8 Mesp2 Afdn Tfb1m Lefty2 Pdpk1
